# Fracture of foot

Organism: Homo sapiens
Source: Enrichr library PheWeb 2019
Set type: genes mapped to variants associated with a trait
Resource: http://pheweb.sph.umich.edu/

Genes (23):
- ANAPC10 (anaphase promoting complex subunit 10)
- ARHGAP44 (Rho GTPase activating protein 44)
- CNR1 (cannabinoid receptor 1)
- DPP10 (dipeptidyl peptidase like 10)
- DUSP5 (dual specificity phosphatase 5)
- ERI1 (exoribonuclease 1)
- ETFDH (electron transfer flavoprotein dehydrogenase)
- HHIP (hedgehog interacting protein)
- KLRB1 (killer cell lectin like receptor B1)
- MBTPS2 (membrane bound transcription factor peptidase, site 2)
- MSRA (methionine sulfoxide reductase A)
- NIBAN1 (niban apoptosis regulator 1)
- OTUD4 (OTU deubiquitinase 4)
- PCDH18 (protocadherin 18)
- PPP1R3B (protein phosphatase 1 regulatory subunit 3B)
- PRAG1 (PEAK1 related, kinase-activating pseudokinase 1)
- RASSF3 (Ras association domain family member 3)
- RBFOX1 (RNA binding fox-1 homolog 1)
- RP1L1 (RP1 like 1)
- SBSPON (somatomedin B and thrombospondin type 1 domain containing)
- SGCZ (sarcoglycan zeta)
- SMPX (small muscle protein X-linked)
- SPANXN1 (SPANX family member N1)
